Phenotype: adult antennal lobe projection neuron DA1 lPN
Species: Drosophila melanogaster
Database: FlyBase phenotype annotations (phenotypic class, or the anatomical structure affected)
Description: Adult uniglomerular antennal lobe projection neuron from the dorsal hemilineage of the lateral neuroblast (ALl1) whose dendrites mainly innervate antennal lobe glomerulus DA1 (Bates et al., 2020). It innervates the mushroom body calyx and a small area at the anterior edge of the lateral horn (Marin et al., 2002). It is a fruitless aDT-e neuron (Cachero et al., 2010; Ito et al., 2013). There are around eight of these per hemisphere, they fasciculate with the medial antennal lobe tract and they are cholinergic (Bates et al., 2020).
Identifier: FBbt:00067363
Synonyms: DA1 lPN; DA1_lPN; iACT (DA1); mALT (DA1)
Parent terms: is a adult uniglomerular antennal lobe projection neuron lPN; is a adult antennal lobe projection neuron DA1; is a Notch OFF hemilineage secondary neuron; is a adult fruitless aDT-e neuron; is a antennal lobe projection neuron to mushroom body; is a adult antennal lobe projection neuron to lateral horn; is a adult cholinergic neuron; is a medial antennal lobe tract projection neuron

Genes whose perturbation gives this phenotype (1):
- Toll-6 (Toll-6): Toll-6<ex13> (somatic clone) PMID:25741726
